# carbamoyl-phosphate synthase (ammonia) activity

Organism: Mus musculus
Source: Gene Ontology annotations
Aspect: molecular function
Evidence codes: IBA biological aspect of ancestor; IEA electronic annotation; IMP mutant phenotype; ISO sequence orthology; ISS sequence or structural similarity

Catalysis of the reaction: 2 ATP + hydrogencarbonate + NH4+ = 2 ADP + carbamoyl phosphate + 2 H+ + phosphate.

Genes annotated directly (2):
- Cad (carbamoyl-phosphate synthetase 2, aspartate transcarbamylase, and dihydroorotase): enables, IEA; ISS
- Cps1 (carbamoyl-phosphate synthetase 1): enables, IMP (occurs in liver) PMID:9862865; IEA; IBA; ISO

Identifier: GO:0004087
Synonyms: carbamoyl phosphate synthase (ammonia) activity
Parent terms: is a ligase activity, forming carbon-nitrogen bonds
